Organism: Homo sapiens
Source: Gene Ontology annotations
Aspect: biological process
Evidence codes: IBA biological aspect of ancestor; IDA direct assay; IEA electronic annotation; IMP mutant phenotype

Genes annotated directly (5):
- TAC4 (tachykinin precursor 4): involved in, IDA PMID:17655832
- NMU (neuromedin U): involved in, IEA
- TAC1 (tachykinin precursor 1): involved in, IDA PMID:17655832
- ATPSCKMT (ATP synthase c subunit lysine N-methyltransferase): involved in, IMP PMID:29444090; IBA; IEA
- GRM5 (glutamate metabotropic receptor 5): involved in, IEA

GO term: positive regulation of sensory perception of pain
Any process that activates or increases the frequency, rate or extent of sensory perception of pain.
Identifier: GO:1904058
Synonyms: positive regulation of nociception; up regulation of nociception; up regulation of sensory perception of pain; up-regulation of nociception; up-regulation of sensory perception of pain; upregulation of nociception
Parent terms: is a positive regulation of nervous system process; is a regulation of sensory perception of pain
Regulates: positively regulates sensory perception of pain
